microRNA set: D430042O09Rik
Species: Mus musculus
Database: miEAA, miRTarBase mature

microRNAs (4):
mmu-miR-466d-5p, mmu-miR-466l-5p, mmu-miR-466i-5p, mmu-miR-466k
